# ZNF207 (zinc finger protein 207)

Organism: Homo sapiens
Source: ChEA3 tissue library, fibroblast
Content: genes co-expressed with the factor in samples of this tissue

Co-expressed genes (300):
NOPCHAP1, KIAA1328, TRA2B, FAM241A, ATP9B, FRK, INTU, MIPOL1, ASB3, SULT1B1, BLOC1S6, KPNA5, TMEM212, FSIP2, ADAMTSL3, FTO, WDPCP, MORC4, CYSLTR1, NKTR, TMEM45A, TMEM182, TIGD1, L2HGDH, CLN5,
ORC4, ORC6, SRSF3, ASTN2, MAPKAPK5, CFAP54, KCNB1, NEDD4, SMG1, PARP15, METTL21A, TBC1D8B, FUBP1, KYNU, FAM228B, HELB, CCDC125, SMAD2, PCDHA4, SFT2D2, REL, RSRC2, ERVFRD-1, ODF2L, ZNF519,
HAPSTR1, C15orf40, MEGF11, SMG1P1, MTRFR, CFLAR, C4orf36, GOSR1, KLRD1, ABI2, LRIG2, DDX18, OPHN1, RPAP2, PLEKHH1, ETF1P2, STK33, TSSC2, ATCAY, ZNF562, MYSM1, CDC42EP3P1, VMP1, XRCC2, RP5-966M1.4,
HNRNPRP1, ACOT11, WDFY2, CCDC122, CYP3A5, HLA-DQA1, BNIP3P8, TRIM52, YOD1, ERVW-1, AL023806.1, ZNF814, CBX5, SLC2A3P4, CFAP69, RBM39, KANSL1, ATP10B, RP11-635N19.2, RP11-10O17.1, RP11-56B16.1, OR7E100P, MED17, DPY19L2P2, EPB41L4A,
MYLK3, CNKSR3, ZNF121, MAB21L3, SMG1P3, RP11-153M7.3, GPATCH2L, ZC3H14, XKR9, CHORDC1, AC004813.1, PDE12, UNC80, ZNF587, RP11-397P13.6, RP11-193I22.2, ZNF850, SRSF7, TCERG1, AMD1, RPS6KA5, B4GALNT2, ZNF264, RP11-278C7.2, EYS,
SACK1F, CEP95, BTBD18, TPH2, ZC3H11D, RP11-437B10.1, FAM221A, SECISBP2, LCOR, WHAMMP3, EFHC1, ZBTB37, CYB5R4, HERC2P8, HERC2P5, MYORG, PGM5P2, RYKP1, ATXN3, AL136097.1, SNX5, DNM1P51, AGO3, ZNF445, IKZF3,
GTF2H2, ZNF675, RBM12, SPDYE16, ZNF451, HNRNPC, CHD2, ZBTB8B, ZNF776, POU2F1, ZNF844, MGA, SRSF10, RP11-39E3.4, DCAF16, EPC1, BPTF, ZNF24, SHPRH, PPIP5K2, RABGAP1L, ZCCHC8, ZNF43, DDX5, JMJD1C,
LRCH3, RASEF, HNRNPDL, NAIP, RRN3P1, ZNF280D, RBM12B, NANOG, PDHA1P1, KIR3DX1, TICRR, ARHGEF39, E2F5, MED9, SLC25A39P1, TUBB3P2, HTN1, ADAM32, FRYL, ADGRG2, BAZ2B, HERC2P9, ARL17A, MPV17L, PTBP2,
MTCO1P29, NPIPB4, ADAM22, MTCYBP3, CHEK1, RP11-192H23.4, B3GALT5, CHD7, AKR1B15, PAICS, ZNF326, ZNF8, TFAP2A, ZNF766, ALMS1, MARCHF1, INO80C, AC010240.2, POLR2J3, U2AF1, CALN1, MAT2A, TET1, AK3P5, RP11-9J18.1,
IRGQ, METTL2B, PRR14L, RNF115, MBD5, ATF7IP, SCAND2P, CRIPTOP6, MED28, STARD8, ZNF91, SLC35E3, TMPPE, MARK2P8, RBM15, CCDC85C, DMTF1, SPC25, ZNF506, NAA25, ZNF543, GYG2P1, RBBP6, RP11-567G24.1, BCLAF1,
MYEF2, PCNX4, SYNE2, PCDH11X, UGT8, KMT2A, ZBTB39, GLIPR1L2, GADL1, ZNF788P, MT-ND5, PHC3, SPRY4, NUFIP2, TAS2R3, ANKLE2, TPM3P9, COA1, ADCY2, MCF2L2, UBN2, RP11-506H20.2, BMS1, ATAD2B, ZNF813,
ZNF639, TYW5, HNRNPA2B1, EID3, ZNF793, TAF8, FAM204CP, CHP2, NASP, SLC10A1, SFPQ, RP11-719K4.7, ZNF714, HNRNPU, ZNF594, GSG1, CDKL5, TCEAL2, GULP1, MAP3K9, RFX7, NUP155, KNOP1P2, GNRHR2, LRRC4
